Organism: Mus musculus
Source: DoRothEA, low-confidence levels D and E
Confidence scale: A (highest, curated) to E (lowest, predicted from motifs or co-expression)

Confidence E, positive mode of regulation (430):
2410004B18Rik, Abca5, Abhd18, Acadsb, Adnp2, Ago3, AI597479, Akap9, Alg10, Angel2, Ankra2, Ankrd12, Ankrd13c, Ankrd49, Ap2s1, Arglu1, Arid4a, Arid4b, Arl5b, Asb3, Atf2, Atg12, Atg14, Atg2b, Atosa,
Atp11b, Baz2b, Bclaf1, Bloc1s6, Bmi1, Bnip3l, Braf, Brd1, Brox, Brwd1, Bsdc1, Bub3, C9orf72, Capn7, Capns1, Ccar1, Ccdc174, Ccdc186, Ccdc59, Ccdc66, Ccnb1ip1, Ccnl1, Ccnt1, Ccnt2, Ccp110,
Ccsap, Cd2ap, Cdc16, Cenpc1, Cep120, Cep170, Cep44, Cep57, Cep70, Cep95, Cfl1, Cggbp1, Chd1, Chd2, Chic1, Chordc1, Cldnd1, Clk1, Clk4, Cnot2, Cnot6l, Cox8a, Cpsf6, Cramp1, Crbn,
Crebrf, Crebzf, Crtc2, Ctc1, Ctdspl2, Cwc25, Cyld, Dbf4, Dcp2, Dcun1d4, Ddx47, Dennd4a, Dennd6a, Dicer1, Dlg1, Dmtf1, Dmtf1l, Dnajb14, Dpy19l4, Dusp11, E2f5, Eif4a2, Elf2, Elk4, Elp2,
Emsy, Epc1, Eps15, Ero1b, Esco1, Etnk1, Exoc1, Fam133b, Fam135a, Fam13a, Fam76b, Fam91a1, Far1, Fbxl4, Fbxo3, Fbxo33, Fbxw7, Fcho2, Fgfr1op2, Fmr1, Fnbp4, Fnip1, Fnta, Fra10ac1, Fxr1,
G6pd2, G6pdx, Gabpa, Gatad1, Gcc2, Gcfc2, Gnrh1, Gpbp1, Gpbp1l1, Gtpbp10, Gxylt1, Haus3, Haus6, Heca, Helz, Hmgb1, Hmgxb4, Hnrnpd, Hnrnpdl, Hnrnph1, Hnrnph3, Hspbap1, Hycc2, Ice2, Idh2,
Ift20, Ing3, Ing5, Ino80d, Ist1, Itch, Itsn2, Jmjd1c, Jmy, Kansl1l, Kansl3, Kbtbd2, Kctd6, Kif27, Klhdc1, Klhl24, Klhl28, Kmt2e, Krit1, Lcorl, Lemd3, Lin7c, Lrch3, Lrig2, Lrrc37a,
Lsm8, Luc7l3, Malt1, Map3k2, Map3k7, Map4k5, Mapk8, Marchf6, Mau2, Mbip, Mbtd1, Mdm4, Med23, Med6, Micu3, Mier1, Mier3, Mon2, Morc3, Mosmo, Msra, Mtf2, Mtmr10, Mynn, Mysm1,
N4bp2l1, N4bp2l2, Naa16, Naa25, Naa30, Napb, Necap1, Ngdn, Nhlrc2, Nktr, Nmd3, Nol8, Npat, Nphp3, Nt5c3, Nup54, Odr4, Oga, Orc4, Oser1, Otud3, Otud4, Pan3, Papolg, Paxbp1,
Pcid2, Pcm1, Pcmtd1, Pcmtd2, Pcnp, Pex1, Pfn1, Phc3, Phf20l1, Phf3, Phf6, Phip, Piga, Pik3c2a, Pikfyve, Pkm, Plekha1, Plekha3, Pnisr, Pnrc2, Polk, Ppil4, Ppm1a, Ppp4r3a, Ppp6r3,
Prdx2, Prkaca, Prpf39, Prpf40a, Prpf4b, Psmb5, Pstk, Ptar1, Ptcd3, Pum2, Purb, Rab2b, Rab33b, Rabggtb, Ralgapa1, Rap2c, Rapgef6, Rasa2, Rb1cc1, Rbbp6, Rbl2, Rbm26, Rbm33, Rbm39, Rbm48,
Rbpj, Rc3h1, Rc3h2, Rchy1, Rcor3, Rev1, Rfx3, Rictor, Rif1, Riok3, Rlig1, Rnf103, Rnf114, Rnf138, Rnf138rt1, Rnf19a, Rnf217, Rnmt, Ro60, Rora, Rpain, Rprd1a, Rps6kb1, Rsbn1, Rsbn1l,
Rsl24d1, Rsrc2, Rufy2, Scaf11, Secisbp2, Senp2, Senp5, Senp6, Senp7, Sepsecs, Sestd1, Sf3b1, Sgk3, Siah1a, Siah1b, Sirt1, Slc25a36, Slc39a3, Smad4, Smad5, Smc5, Smchd1, Smurf2, Snhg4, Snrnp48,
Snx13, Sp3, Sp4, Spata6, Spopl, Srsf10, Srsf11, Srsf5, Ss18l1, Supv3l1, Suz12, Swt1, Tada1, Taf1d, Tapt1, Tars3, Tbc1d15, Tbc1d23, Tbrg1, Tent2, Thoc1, Thumpd2, Tial1, Tmem161b, Tnks2,
Tpp2, Tra2a, Traf6, Trim13, Trmt13, Trpm7, Tsc1, Ttc17, Ttc32, Tube1, Tut4, Txlng, Txndc16, Txnip, Tyw5, U2surp, Ube2b, Ube2w, Ubn2, Ubr2, Ubxn4, Ubxn7, Ufm1, Uhrf2, Usp15,
Usp24, Usp45, Usp47, Uspl1, Vamp4, Vasp, Vcpkmt, Wac, Washc4, Wdr33, Wdr48, Wdr75, Wdsub1, Whamm, Xrn1, Yipf4, Yod1, Ypel5, Ythdc1, Ythdc2, Zbtb10, Zbtb11, Zbtb25, Zbtb34, Zbtb35,
Zbtb41, Zbtb44, Zbtb5, Zc3h11a, Zc3h6, Zc3h7a, Zcchc7, Zcchc8, Zdhhc17, Zfand1, Zfp12, Zfp207, Zfp24, Zfp280d, Zfp292, Zfp326, Zfp383, Zfp451, Zfp638, Zfp639, Zfp644, Zfp654, Zfp655, Zfp791, Zfp800,
Zmym1, Zmym2, Zmym5, Zmym6, Zranb2

Transcription factor: Ikzf5 (IKAROS family zinc finger 5)
